Organism: Caenorhabditis elegans
Source: Gene Ontology annotations
Aspect: biological process
Evidence codes: IBA biological aspect of ancestor; IEA electronic annotation; IMP mutant phenotype; ISS sequence or structural similarity; NAS non-traceable author statement

Genes annotated directly (7):
- aha-1 (Aryl hydrocarbon receptor nuclear translocator homolog): involved in, NAS PMID:20880838
- cdc-37 (Hsp90 chaperone protein kinase-targeting subunit;putative Hsp90 co-chaperone cdc37): involved in, NAS PMID:20880838
- ciao-1 (putative cytosolic iron-sulfur protein assembly protein CIAO1 homolog): involved in, ISS
- daf-41 (Co-chaperone protein daf-41): involved in, NAS PMID:20880838
- hsp-90 (Heat shock protein 90): involved in, NAS PMID:20880838
- poml-1 (PON (paraoxonase) and MEC-6 Like): involved in, IMP (has input mec-4) PMID:26941331
- sti-1 (Stress-induced-phosphoprotein 1): involved in, NAS PMID:20880838

Genes annotated directly: involved in, IBA (18):
- Y105E8A.11 (BolA-like protein 3)
- dnj-20 (DnaJ homolog dnj-20)
- daf-31 (N-alpha-acetyltransferase daf-31)
- T04G9.4 (L-aminoadipate-semialdehyde dehydrogenase-phosphopantetheinyl transferase)
- imp-3 (IntraMembrane Protease (IMPAS) family)
- tasp-1 (TASPase homolog)
- F11C1.1 (CHCH domain-containing protein)
- F42H10.2 (coiled-coil-helix-coiled-coil-helix domain-containing protein)
- ZK616.2 (CHCH domain-containing protein)
- ZK616.3 (CHCH domain-containing protein)
- Y39B6A.3 (Iron-sulfur cluster assembly 1 homolog, mitochondrial)
- imp-2 (Intramembrane protease 2)
- Y54G11A.9 (Core domain-containing protein)
- cisd-3.1 (Iron-binding zinc finger CDGSH type domain-containing protein)
- T28H10.1 (L-aminoadipate-semialdehyde dehydrogenase-phosphopantetheinyl transferase)
- nfu-1 (NFU1 iron-sulfur cluster scaffold homolog, mitochondrial)
- cisd-3.2 (Iron-binding zinc finger CDGSH type domain-containing protein)
- tsp-20 (Tetraspanin)

Genes annotated directly: involved in, IEA (4):
immp-1, immp-2, rom-5, T12D8.10

Genes annotated directly: involved in, IEA; IBA (7):
- ciao-2B (MIP18 family protein F45G2.10)
- K11G12.6
- mms-19 (MMS19 nucleotide excision repair protein)
- sec-11 (Signal peptidase complex catalytic subunit SEC11)
- spcs-1 (Signal peptidase complex subunit 1)
- spcs-2 (Signal peptidase complex subunit 2)
- spcs-3 (Signal peptidase complex subunit 3)

Complexes and other annotated entities (4):
- Hsp90-cdc-37-aha-1 complex: involved in, NAS PMID:20880838
- Hsp90-Cdc37 chaperone complex: involved in, NAS PMID:20880838
- Hsp90-daf-41 chaperone complex: involved in, NAS PMID:20880838
- Hsp90-sti-1 chaperone complex: involved in, NAS PMID:20880838

Further genes annotated to more specific terms (269):
aex-5, ahsa-1, aph-1, aph-2, arv-1, atg-4.1, atg-4.2, B0205.1, B0205.9, B0212.3, B0281.5, bag-1, bli-4, bmy-1, bus-24, C14B9.2, C14B9.3, C16A11.3, C16A11.4, C17B7.8, C17C3.15, C34C12.8, C47A4.1, C49C3.8, catp-6,
ccdc-47, cct-1, cct-2, cct-3, cct-4, cct-5, cct-6, cct-7, cct-8, CD4.8, ced-3, ced-9, clec-67, clk-2, cnx-1, cox-19, cpd-1, cpd-2, crt-1, csp-1, cyn-1, cyn-10, cyn-11, cyn-12, cyn-13,
cyn-15, cyn-16, cyn-2, cyn-3, cyn-4, cyn-5, cyn-6, cyn-7, cyn-8, cyn-9, dhps-1, dnj-1, dnj-10, dnj-11, dnj-12, dnj-13, dnj-19, dnj-2, dnj-24, dnj-26, dnj-27, dnj-28, dnj-7, dohh-1, dpy-11,
egl-21, egl-3, enpl-1, ero-1, erp-44.1, erp-44.2, erp-44.3, evl-20, F09D12.2, F11F1.1, F19C6.4, F28H6.4, F35C11.4, F35G2.1, F35H10.6, F36H9.5, F42G10.1, F44E5.4, F44E5.5, F47B7.2, F49E12.12, F49E8.8, F53A3.7, fce-1, fce-2,
fkb-1, fkb-2, fkb-3, fkb-4, fkb-5, fkb-6, fkb-8, fnta-1, gpaa-1, grd-1, grd-11, grd-2, H05C05.2, H12I13.1, hip-1, hog-1, hop-1, hsp-1, hsp-110, hsp-12.1, hsp-12.2, hsp-12.3, hsp-12.6, hsp-16.1, hsp-16.11,
hsp-16.2, hsp-16.20, hsp-16.21, hsp-16.41, hsp-16.48, hsp-16.49, hsp-17, hsp-25, hsp-3, hsp-4, hsp-43, hsp-6, hsp-60, hsp-70, hsp-75, idha-1, K07E8.6, K10B2.4, kpc-1, let-607, lgmn-1, lias-1, lipt-1, lonp-2, lpl-1,
M04D5.1, M57.1, mig-17, mppe-1, myrf-1, myrf-2, nas-39, nep-1, nep-10, nep-11, nep-12, nep-13, nep-16, nep-17, nep-18, nep-2, nep-20, nep-21, nep-22, nep-23, nep-24, nep-25, nep-26, nep-3, nep-4,
nep-5, nep-6, nep-8, nep-9, ogdh-1, ogr-2, pdi-1, pdi-2, pdi-3, pfd-1, pfd-2, pfd-3, pfd-4, pfd-5, pfd-6, pgap-2, pgap-3, piga-1, pigb-1, pigc-1, pigg-1, pigk-1, pigl-1, pigm-1, pign-1,
pigo-1, pigq-1, pigs-1, pigt-1, pigu-1, pigv-1, pigw-1, psd-1, psmd-9, qua-1, R05D7.2, ric-3, ric-8, sel-12, sep-1, set-24, set-5, sip-1, snpc-4, spe-39, spe-4, spg-7, T10H10.2, T22F3.12, T23B12.5,
T28A11.17, T28A11.20, T28A8.3, T28A8.4, T28A8.5, T28A8.6, tbcd-1, tra-3, try-1, ttc-4, ucr-2.3, unc-45, vps-41, W03F9.1, wrt-1, wrt-4, wrt-6, wrt-7, wrt-8, Y14H12B.2, Y17G9B.4, Y19D10B.6, Y22D7AL.10, Y38F1A.8, Y45F10C.1,
Y47C4A.1, Y48E1B.17, Y53F4B.14, Y54E5A.5, Y55F3BR.6, Y57A10A.2, Y57A10A.4, Y57A10A.5, Y57A10A.8, Y73B3B.1, Y97E10AR.3, Y97E10AR.4, ymel-1, ZC250.5, ZK1128.7, ZK185.4, ZK402.1, ZK402.5, ZK792.7

GO term: protein maturation
Any process leading to the attainment of the full functional capacity of a protein.
Identifier: GO:0051604
Parent terms: is a protein metabolic process; part of gene expression
Child terms with annotated genes: protein folding (133); peptide pheromone maturation (1); peptidyl-hypusine biosynthetic process (2); protein lipoylation (3); attachment of GPI anchor to protein (5); protein processing (105); CAAX-box protein maturation (2); GPI anchor remodelling (1); GPI anchored protein biosynthesis (31)
